Cell type: Vascular endothelial cells, Spleen
Species: Homo sapiens
Database: ScType database
Tissue: Spleen

Expressed markers (15):
AC010084.1, AC019100.3, ADAMTSL1, CIMAP1D, CTD-2207L17.2, EEF1A1P31, HOXD3, MYRIP, OR5G5P, RP1-154K9.2, RP11-172F10.1, RP11-189E14.5, RP4-765C7.2, SLC5A4, SNTG1
